t30-blood-rna_male_4w
Rattus norvegicus (genes given as human orthologs), Harmonizome dataset MoTrPAC Rat Endurance Exercise Training

rat tissue sample identified by [tissue]_[sex]_[age in weeks] (Molecular Transducers of Physical Activity Consortium)

Set type: tissue sample
Association: gene-tissue sample association by differential expression of gene across tissue samples
Measurement: gene expression by RNA-seq

High expression (16):
UPP2, AGMO, VILL, SMARCB1, IGFBP1, PLCE1, CYP7A1, CXCL12, SPTBN2, ECHDC2, IRGC, MMP15, ACOX2, SEMA3C, CDH2, CPN2

Low expression (33):
ACTA1, PNPLA2, ENO2, RHOD, C7, TNF, ALDH1L2, ACSM1, SLC13A3, SLC6A13, SLC30A3, HSD17B6, DIO1, FMO1, IYD, ACOT4, GLYATL1, TCEA3, ADRA1B, ASPDH, TPSAB1, ALDH1A2, CD79B, COL6A1, SYT2,
DPYD, HAO1, HNF1B, RAB3B, CLMN, FCMR, MYL1, NID1
